Set: Abnormal Leukocyte Cell Number MP:0000217
Species: Mus musculus
Database: Enrichr library MGI Mammalian Phenotype Level 4 2024
Set type: genes associated with a phenotype
Resource: http://www.informatics.jax.org/

Genes (26):
- Egr1 (early growth response 1)
- Ctsl (cathepsin L)
- Csf1r (colony stimulating factor 1 receptor)
- Pld4 (phospholipase D family member 4)
- Pnp (purine-nucleoside phosphorylase)
- Hmox1 (heme oxygenase 1)
- Ccr9 (C-C motif chemokine receptor 9)
- Arhgap15 (Rho GTPase activating protein 15)
- Gata1 (GATA binding protein 1)
- Nras (Nras proto-oncogene, GTPase)
- Fes (Fes proto-oncogene, tyrosine kinase)
- Birc3 (baculoviral IAP repeat-containing 3)
- Ripk1 (receptor (TNFRSF)-interacting serine-threonine kinase 1)
- Il6st (interleukin 6 signal transducer)
- Ptprc (protein tyrosine phosphatase receptor type C)
- Gnai2 (G protein subunit alpha i2)
- Serpinb2 (serine (or cysteine) peptidase inhibitor, clade B, member 2)
- Ifih1 (interferon induced with helicase C domain 1)
- Foxn1 (forkhead box N1)
- Kl (klotho)
- Spns2 (SPNS lysolipid transporter 2, sphingosine-1-phosphate)
- Sh2b3 (SH2B adaptor protein 3)
- Lta (lymphotoxin A)
- Fcgr2b (Fc receptor, IgG, low affinity IIb)
- Ank1 (ankyrin 1, erythroid)
- Ptpn6 (protein tyrosine phosphatase, non-receptor type 6)
